GO term: negative regulation of protein sumoylation
Species: Canis lupus familiaris
Database: Gene Ontology annotations
Description: Any process that stops, prevents, or reduces the frequency, rate or extent of the addition of SUMO groups to a protein.
Identifier: GO:0033234
Synonyms: negative regulation of sumoylation
Parent terms: is a regulation of protein sumoylation; is a negative regulation of protein modification by small protein conjugation or removal
Regulates: negatively regulates protein sumoylation
Aspect: biological process
Evidence codes: IBA biological aspect of ancestor; IEA electronic annotation

Genes annotated directly (4):
- CTNNB1 (catenin beta 1): involved in, IEA
- FSCB (fibrous sheath CABYR binding protein): involved in, IEA; IBA
- GNL3L (G protein nucleolar 3 like): involved in, IEA
- RELA (RELA proto-oncogene, NF-kB subunit): involved in, IEA
